# EIF3M

Organism: Homo sapiens
Source: miEAA, NPInter mature

microRNAs (46):
hsa-miR-539-3p, hsa-miR-7-2-3p, hsa-miR-335-3p, hsa-miR-582-3p, hsa-miR-33a-3p, hsa-miR-33b-3p, hsa-miR-409-3p, hsa-miR-375-3p, hsa-miR-548d-3p, hsa-miR-193b-3p, hsa-miR-29a-3p, hsa-miR-382-5p, hsa-miR-376a-3p, hsa-miR-376b-3p, hsa-miR-135b-3p, hsa-miR-3133, hsa-miR-374a-3p, hsa-miR-374b-3p, hsa-miR-4307, hsa-miR-944, hsa-miR-184, hsa-miR-28-3p, hsa-miR-324-3p, hsa-miR-744-3p, hsa-miR-2909,
hsa-miR-548x-3p, hsa-miR-607, hsa-miR-1296-5p, hsa-miR-135a-5p, hsa-miR-524-3p, hsa-miR-615-3p, hsa-miR-186-3p, hsa-miR-330-3p, hsa-miR-3119, hsa-miR-7-1-3p, hsa-miR-548c-3p, hsa-miR-129-5p, hsa-miR-485-3p, hsa-miR-3127-5p, hsa-miR-1305, hsa-miR-3161, hsa-miR-3158-3p, hsa-miR-665, hsa-miR-495-3p, hsa-miR-27a-3p, hsa-miR-3140-3p
